regulation of smooth muscle contraction (GO:0006940)
Caenorhabditis elegans, WormEnrichr library Coexpression Predicted GO Biological Process 2018

Set type: genes predicted for the term from their co-expression with genes already linked to it

Genes (127):
- gsp-3 (Serine/threonine-protein phosphatase PP1-gamma)
- F21F3.2 (Protein kinase domain-containing protein)
- alp-1 (LIM zinc-binding domain-containing protein;PDZ and LIM domain protein Zasp)
- dyc-1 (Dystrophin-like protein 1)
- bicd-1 (Protein bicaudal D homolog)
- mig-10 (Abnormal cell migration protein 10)
- unc-96 (CRE-UNC-96 protein)
- hlb-1 (Liprin-beta homolog)
- hif-1 (Hypoxia-inducible factor 1;PAS domain-containing protein)
- ZC190.4 (SAM domain-containing protein)
- vab-10 (Calponin-homology (CH) domain-containing protein;GAR domain-containing protein;Microtubule-actin cross-linking factor 1;Nesprin-1;Spectrin beta chain)
- pry-1 (Axin-like protein pry-1)
- sup-37 (C2H2-type domain-containing protein)
- ccb-1 (Guanylate kinase/L-type calcium channel beta subunit domain-containing protein)
- acr-8 (AcetylCholine Receptor)
- mig-6 (Papilin)
- shn-1 (Protein shank)
- efn-2 (Ephrin RBD domain-containing protein)
- egl-19 (Voltage-dependent L-type calcium channel subunit alpha)
- plx-2 (Plexin-2)
- ftt-2 (14-3-3 domain-containing protein;14-3-3-like protein 2)
- R11E3.1 (Tyrosine-protein kinase)
- sem-4 (Spalt-like protein sem-4)
- frk-1 (Fer-related kinase 1)
- spc-1 (Spectrin alpha chain)
- M7.7 (Protein kinase domain-containing protein)
- spe-55 (Protein kinase domain-containing protein)
- feh-1 (Amyloid beta A4 precursor protein-binding family B member 2-like;Protein Fe65 homolog)
- ptp-3 (Tyrosine-protein phosphatase Lar-like;protein-tyrosine-phosphatase)
- ZC581.2 (non-specific serine/threonine protein kinase)
- jac-1 (Fibronectin type-III domain-containing protein;Juxtamembrane domain-associated catenin)
- unc-43 (Calcium/calmodulin-dependent protein kinase II association-domain domain-containing protein;Calcium/calmodulin-dependent protein kinase type II)
- uig-1 (PH domain-containing protein;Protein vav)
- unc-52 (Basement membrane proteoglycan;Basement membrane-specific heparan sulfate proteoglycan core protein;Ig-like domain-containing protein)
- snf-11 (Transporter)
- acdh-8 (medium-chain acyl-CoA dehydrogenase)
- kin-2 (cAMP-dependent protein kinase regulatory subunit)
- egl-30 (Guanine nucleotide-binding protein subunit alpha)
- C38H2.2 (Glycoprotein-N-acetylgalactosamine 3-beta-galactosyltransferase 1)
- kin-5 (Tyrosine-protein kinase)
- exc-5 (DH domain-containing protein)
- dys-1 (Dystrophin;Dystrophin-1)
- syg-1 (Ig-like domain-containing protein;Synaptogenesis protein syg-1)
- grdn-1 (Girdin homolog)
- deb-1 (Vinculin)
- apa-2 (AP-2 complex subunit alpha)
- mrp-1 (ABC-type glutathione-S-conjugate transporter)
- unc-82 (Protein kinase domain-containing protein)
- C34B2.3 (Protein kinase domain-containing protein)
- C27D8.1 (Protein kinase domain-containing protein)
- rrc-1 (GTPase-activating protein rrc-1)
- stn-1 (Syntrophin-1)
- zoo-1 (Tight junction protein ZO-1)
- unc-68 (Ryanodine receptor)
- apl-1 (Amyloid-beta-like protein)
- nhr-3 (Nuclear hormone receptor family member nhr-3)
- C55B7.10 (Protein kinase domain-containing protein)
- pat-2 (Integrin alpha pat-2)
- unc-53 (Adapter protein unc-53;Calponin-homology (CH) domain-containing protein)
- M05D6.1 (Protein kinase domain-containing protein)
- dlk-1 (Mitogen-activated protein kinase kinase kinase dlk-1)
- ldb-1 (LIM domain-binding protein 1;LIM interaction domain-containing protein)
- blmp-1 (B lymphocyte-induced maturation protein 1 homolog)
- H05L14.1 (Protein kinase domain-containing protein)
- glo-4 (X-linked retinitis pigmentosa GTPase regulator homolog)
- sup-12 (RRM domain-containing protein)
- F43B10.1 (EF-hand domain-containing protein)
- C10G11.8 (AAA+ ATPase domain-containing protein)
- ttbk-2.1 (non-specific serine/threonine protein kinase)
- jmjd-3.1 (JmjC domain-containing protein;Lysine-specific demethylase jmjd-3.1)
- W06F12.3 (non-specific serine/threonine protein kinase)
- unc-44 (AO66 ankyrin;Ankyrin-2;Trans-sialidase;UNC-44;ZU5 domain-containing protein)
- cdk-14 (Protein kinase domain-containing protein)
- C06A8.6 (U2A'/phosphoprotein 32 family A C-terminal domain-containing protein)
- atgp-1 (Aamy domain-containing protein;alpha-glucosidase)
- lam-2 (Laminin-like protein lam-2)
- set-30 (MYND-type domain-containing protein)
- dep-1 (Receptor-type tyrosine-protein phosphatase dep-1)
- eps-8 (SAM domain-containing protein;SH3 domain-containing protein)
- ZC581.7 (Tyrosine-protein kinase)
- tni-1 (Troponin I 1)
- gid-2 (RING-Gid-type domain-containing protein)
- bre-1 (GDP-mannose 4,6 dehydratase 1)
- ttbk-8.1 (non-specific serine/threonine protein kinase)
- asd-2 (K Homology domain-containing protein;RNA-binding protein asd-2)
- cfi-1 (AT-rich interactive domain-containing protein cfi-1)
- egl-44 (TEA domain-containing protein;Transcription enhancer factor-like protein egl-44)
- ttbk-2.2 (non-specific serine/threonine protein kinase)
- madd-2 (E3 ubiquitin-protein ligase TRIM9)
- mup-2 (Troponin T)
- unc-73 (CRAL-TRIO domain-containing protein;DH domain-containing protein;Rho guanine nucleotide exchange factor 26;Triple functional domain protein)
- frm-3 (FYVE, RhoGEF and PH domain-containing protein 6;Moesin/ezrin/radixin homolog 1)
- fut-8 (Alpha-(1,6)-fucosyltransferase)
- syd-2 (Liprin-alpha)
- R13H9.6 (Protein kinase domain-containing protein)
- rei-2 (Guanine nucleotide exchange factor rei-2)
- tln-1 (FERM domain-containing protein;I/LWEQ domain-containing protein;Talin central domain-containing protein)
- Y92H12A.2 (E3 ubiquitin-protein ligase;HECT-type E3 ubiquitin transferase)
- F41G3.5 (non-specific serine/threonine protein kinase)
- unc-29 (Acetylcholine receptor subunit beta-type unc-29)
- syg-2 (Nephrin;Synaptogenesis protein syg-2)
- pck-3 (phosphoenolpyruvate carboxykinase (GTP))
- aex-3 (MAP kinase-activating death domain protein)
- F33D11.7 (Protein kinase domain-containing protein)
- tpa-1 (Protein kinase C-like 1)
- W02B12.12 (Protein kinase domain-containing protein)
- lrch-1 (Calponin-homology (CH) domain-containing protein)
- epi-1 (Laminin-like protein epi-1)
- dlg-1 (Disks large homolog 1)
- unc-83 (KASH domain-containing protein;Nuclear migration protein unc-83)
- B0218.5 (Protein kinase domain-containing protein)
- ttbk-8.2 (non-specific serine/threonine protein kinase)
- tax-6 (Serine/threonine-protein phosphatase 2B catalytic subunit)
- zfh-2 (Zinc Finger and Homeobox;Zinc finger homeobox protein 4;Zinc finger protein)
- T21G5.1 (Tyrosine-protein kinase)
- unc-70 (Spectrin beta chain)
- unc-36 (Voltage-dependent calcium channel unc-36)
- slo-1 (BK channel;Calcium-activated potassium channel slo-1)
- C50F4.10 (non-specific serine/threonine protein kinase)
- klc-2 (Kinesin light chain)
- zag-1 (Zinc finger E-box-binding homeobox protein zag-1)
- F36H12.9 (Protein kinase domain-containing protein)
- spe-15 (Myosin VI cargo binding domain-containing protein;Myosin motor domain-containing protein)
- unc-9 (Innexin;Innexin unc-9)
- T05F1.8 (Phosphate carrier protein, mitochondrial)
- jph-1 (Junctophilin-1)
- acy-3 (adenylate cyclase)
